Transcription factor: TBX6 (T-box transcription factor 6)
Species: Homo sapiens
Database: ChEA3 tissue library, colon
Content: genes co-expressed with the factor in samples of this tissue

Co-expressed genes (300):
RP5-859M6.1, NANOGNB, CACNG8, RP3-399J4.4, SLC36A2, RP11-35D5.4, RP11-624J6.2, CNR2, ANKRD7, ODAPH, AGGF1P10, BPIFA3, AC073333.1, CHRNB4, SLC19A4P, PSPN, AC027612.3, ZNF716, PRR27, RP11-266L9.1, RORB, RP5-961K14.2, LRTM3, PRELID3BP8, ZKSCAN3,
CYP4Z1, GUSBP5, ORC6, TRIM51FP, DMC1, TMCO5A, PATE2, RBM22P2, AC026248.1, RP11-483G21.3, AP006285.1, AP006285.2, MGAT4D, CYP4F8, OR4A46P, RP11-104D21.2, GABRG3, RP11-451G4.2, ZNF660, RP11-111F5.6, RP11-3K24.2, C1orf141, HSP90AB7P, RP11-536C10.13, NPAP1P3,
TMEM78, ZNF826P, GSTT4, PRND, TCAF2, RPSAP67, CCL16, ANKRD62P1, OR10T1P, SNTN, ZIM3, GRM1, TGM5, ADGRD2, RHD, CACNA1A, ZNF90P1, LCTL, KIAA1210, RPL32P28, GPR26, CTD-2192J16.17, HSPE1P16, RP11-809N15.3, FAM227A,
BTBD7P1, MORN3, ADIPOR1P1, CCNB2P1, LEUTX, C2CD3, TP63, CD300LD, TBC1D7, SPMIP2, AC063976.7, LMOD3, FAM186A, RP11-200A13.1, RP11-163O19.10, CALN1, PMCHL1, RP11-354K4.1, CYP1A2, TAAR5, SEC63P2, KIN, LAMB4, RP11-583F2.1, RP11-628J14.1,
RP11-462B18.1, ZBTB8B, BSND, OR51A3P, RP11-358L22.2, OR11A1, RP11-883G10.1, FDPSP5, ZFP42, AP003068.18, CFAP251, ZNF99, RPL21P71, RP11-531F16.3, P2RX5-TAX1BP3, RP5-1000K24.2, RAD51D, RP11-651J20.1, RP11-484L7.1, ZNF713, NDUFS5P5, GBP1P1, RP11-526D8.7, CFAP74, PCDHA4,
SERPINB10, NR6A1, NEK5, MCF2L2, GLB1L3, SLC1A6, ZNF225, RP11-809H16.3, RP11-820K3.3, RP11-588F10.1, ZNF667, ZNF385C, ZNF169, AL365202.1, AC110926.4, ZNF626, KCNJ14, POTEH, RAX2, SLC7A13, TBX5, LRRC36, SCD5, TRIM49D1, CYP2G2P,
TTC7B, PGBD4, SLC36A3, GNRHR2, RP11-217O12.1, IGKV2D-19, NWD1, CCDC144A, RILPL1, RP11-169L17.3, ZNHIT3, EML6, RP11-307A17.2, LCMT2, XKR5, TSPAN10, USP8, CCDC38, ZNF843, CNDP1, RP4-635A23.3, CFAP107, AC074019.2, PRAMEF14, RP11-90K18.1,
C2orf81, NBEAP1, PDILT, AS3MT, RP11-58E21.1, ZNF891, RP11-77H9.1, ACADL, PRDM14, AL022344.2, SCB-64M4.1, SCRG1, FLG2, SCN3B, ZNF829, BEND2, RP11-468O2.1, AC009060.1, MTCO3P21, PLEKHD1, PGBD2, SULT1C5P, ARHGAP28, MTO1, SAG,
CSMD2, STK31, SEC14L6, ZSCAN30, YWHAQP5, CRPPA, PHKBP2, SPATA4, SRD5A1, RP11-402G3.4, ADAM32, CA6, DUXA, WDR31, CFAP92, TMEM68, LRRC69, AVL9, CFAP69, RCN2, AC104304.4, OR4A49P, NPAP1, TRPM8, TPTE2P2,
CYB5R5, PLA2G2C, ZNF599, CHRNB3, RP1-217P22.2, TMEM40, ZNF500, RP11-84O12.3, SLITRK5, SNTG1, ZYG11A, RP11-294O2.1, OR4N3P, RP4-682E18.1, SV2B, CTD-2062F14.2, MYO15A, RP11-444E17.6, SLC35E3, AC013470.8, C12orf60, OPHN1, RPL7P52, ZNF493, ATAD3C,
OLAH, PPP5D1P, PDCD6IPP2, MYLK3, A2ML1, RP11-1016B18.1, LRRD1, SSTR2, CASP14, TMEM213, SPTLC3, GDF5-AS1, RP11-386I23.1, TEX35, PGAM4P2, FAM74A4, ZNF101, SLC47A1, PAICSP3, CTSLP2, NANOG, FBXW12, PXMP4, L2HGDH, TOGARAM2,
RP11-678L1.1, ACOXL, ZNF445, RP11-74M13.4, DRC8, CA14, RP11-312A15.3, DEPDC4, PDE11A, ARMC10, LCA5L, FBXO15, ZNF26, CFAP97D1, ABCC9, RSKR, CFAP299, XAGE5, RP1-34L19.1, SLC7A14, LECT2, PCDHB16, RP11-586D19.1, RP11-310N16.1, ACBD7
